Organism: Homo sapiens
Source: MSigDB 2026.2.Hs, Human Phenotype Ontology

Members (17):
- CTPS1 (CTP synthase 1)
- IL2RA (interleukin 2 receptor subunit alpha)
- MAGT1 (magnesium transporter 1)
- TRAC (T cell receptor alpha constant)
- CD70 (CD70 molecule)
- DOCK2 (dedicator of cytokinesis 2)
- STAT5B (signal transducer and activator of transcription 5B)
- BLM (BLM RecQ like helicase)
- ITPR3 (inositol 1,4,5-trisphosphate receptor type 3)
- SASH3 (SAM and SH3 domain containing 3)
- FCGR3A (Fc gamma receptor IIIa)
- IRF4 (interferon regulatory factor 4)
- ARID2 (AT-rich interaction domain 2)
- CD27 (CD27 molecule)
- PGM3 (phosphoglucomutase 3)
- TGFB1 (transforming growth factor beta 1)
- RAC2 (Rac family small GTPase 2)

Set: HP_UNUSUAL_VZV_INFECTION
Unusual VZV infection. Increased susceptibility to varicella-zoster virus (VZV) infections as manifested by recurrent or severe/invasive infection with VZV, or occurring in an unusual anatomical location. []
Exact source: HP:5210116
